Organism: Homo sapiens
Source: Harmonizome
Sets of proteins targeted by drugs by manual literature curation

ZK-800270: PRSS1
Reidispongiolide C: ACTA1
Tacrine: ABCB1, ACHE, BCHE, CYP1A2
Domoic Acid: GRIK2
  A L-proline derivative that is L-proline substituted by a carboxymethyl group at position 3 and a 6-carboxyhepta-2,4-dien-2-yl group at position 4. It is an analog of kainic acid and is the neurotoxin associated with the amnesic shellfish poisoning (ASP). (Chemical Entities of Biological Interest Ontology, CHEBI_34727)
Risedronate: FDPS, PTGS2
3,4-Dichloroisocoumarin: CFD
Hydroxyzine: CYP2D6, HRH1
  A N-alkylpiperazine that is piperzine in which the nitrogens atoms are substituted by 2-(2-hydroxyethoxy)ethyl and (4-chlorophenyl)(phenyl)methyl groups respectively. (Chemical Entities of Biological Interest Ontology, CHEBI_5818)
RPR131247: PRSS1
WX-G250: CA9, IL2
Diphthamide: EEF2
  A quaternary ammonium ion that is the derivative of L-histidine having a 4-amino-4-oxo-3-(trimethylammonio)butyl group at the 2-position of the imidazole ring. (Chemical Entities of Biological Interest Ontology, CHEBI_15949)
Nepafenac: PTGS1, PTGS2
MK-0974: CALCA, CALCB
Denileukin diftitox: IL2RA, IL2RB, IL2RG
P1-(5'-Adenosyl)P5-(5'-(3'azido-3'-Deoxythymidyl))Pentaphosphate: DTYMK
T131: PPARG
Rivanicline: CHRNB2, CXCL8
Cefacetrile: SLC22A6, SLC22A8
Remifentanil: OPRD1, OPRK1, OPRM1
  A piperidinecarboxylate ester that is methyl piperidine-4-carboxylate in which the hydrogen attached to the nitrogen is substituted by a 3-methoxy-3-oxopropyl group and the hydrogen at position 4 is substituted the nitrogen of N-propanoylaniline. (Chemical Entities of Biological Interest Ontology, CHEBI_8802)
Ceftizoxime: SLC15A1
N-(dibenzo[b,d]thiophen-3-ylsulfonyl)-L-valine: MMP12
Chitotriose: LYZ
  An amino trisaccharide comprising of three 2-amino-2-deoxy-beta-D-glucopyranose units. (Chemical Entities of Biological Interest Ontology, CHEBI_84373)
1-(5-ISOQUINOLINESULFONYL)-2-METHYLPIPERAZINE: PKIA, PRKACA
  A member of the class of N-sulfonylpiperazines that is 2-methylpiperazine substituted at position 1 by a 5-isoquinolinesulfonyl group. (Chemical Entities of Biological Interest Ontology, CHEBI_83438)
SP4160: IL2
Hyaluronidase: ALB, TGFB1
5-Hydroxy-N-Propargyl-1(R)-Aminoindan: MAOB
Denufosol: P2RY2
Meta Vanadate: CKS1B
  A vanadium oxoanion in which a central vanadium is divalently bound to two oxygens and monovalently bound to a hydroxide. (Chemical Entities of Biological Interest Ontology, CHEBI_75224)
Duroquinone: NQO1
  A member of the class of benzoquinones that is 1,4-benzoquinone in which all four hydrogens are substituted by methyl groups. (Chemical Entities of Biological Interest Ontology, CHEBI_42023)
CRA_17693: PRSS1
Metolazone: SLC12A3

Collection: DrugBank Drug Targets
